larval DA3 motor neuron
Drosophila melanogaster, FlyBase phenotype annotations (phenotypic class, or the anatomical structure affected)

Larval motor neuron that innervates dorsal acute muscle 3 (muscle 3) via type Ib synapses (Landgraf et al., 1997; Hoang and Chiba, 2001; Meng et al., 2019). It is the fourth-born U neuron, developing from the fifth ganglion mother cell that differentiates from neuroblast NB7-1 (Seroka et al., 2020). It has a monopolar morphology and its dendrites remain ipsilateral (Seroka and Doe, 2019; Meng et al., 2019).

Identifier: FBbt:00110231
Synonyms: MN-DA3 neuron; MN3-Ib; U4 motor neuron; U4 neuron
Parent terms: is a U neuron; is a type Ib motor neuron; is a larval internal muscle motor neuron

Genes whose perturbation gives this phenotype (2):
- cas (castor): cas<39> (increased number) PMID:16980589
- Cph (Chronophage): Cph<1> (embryonic stage, increased number) PMID:36069896
